regulation of ATP-dependent microtubule motor activity, plus-end-directed (GO:2000580)
Drosophila melanogaster, FlyEnrichr library GO Biological Process 2018

Set type: genes annotated to a Gene Ontology biological process

Genes (10):
Cdlc2, CG13074, CG8407, ctp, Sdic1, Sdic2, Sdic3, Sdic4, SdicC, sw
